KRTAP15-1 (Homo sapiens): relations recorded in MSigDB transcription factor motif sets

KRTAP15-1 has its expression controlled by FOXO4; LEF1; NR2F2; PDX1; POU2F1; TCF4.